# regulation of actin filament bundle assembly

Organism: Schizosaccharomyces pombe
Source: Gene Ontology annotations
Aspect: biological process
Evidence codes: IMP mutant phenotype

Any process that modulates the frequency, rate or extent of the assembly of actin filament bundles.

Genes annotated directly (1):
- rga4 (Rho-type GTPase-activating protein Rga4): involved in, IMP PMID:17377067

Identifier: GO:0032231
Synonyms: regulation of actin cable assembly
Parent terms: is a regulation of cellular component biogenesis; is a regulation of actin filament organization
Regulates: regulates actin filament bundle assembly
